Organism: Homo sapiens
Source: Enrichr library Rare Diseases GeneRIF Gene Lists
Set type: genes associated with a disease
Resource: https://www.ncbi.nlm.nih.gov/gene/about-generif

Genes (176):
ABCB1, AHR, AKT1, AKT2, ALDH1A1, AMH, AR, ARID1A, ATM, AURKA, BARD1, BBC3, BCL2, BIRC5, BMI1, BRAF, BRCA1, BRCA2, CCL2, CCND1, CD274, CD44, CDH1, CDH2, CDK1,
CDK4, CDK6, CDKN1A, CDKN1B, CDKN2A, CHEK2, CTNNB1, CUL4A, CXCL12, CXCL14, CXCL8, CXCR4, CYP1A1, DDR1, DIABLO, DICER1, DNMT1, DNMT3A, DUSP1, EGFR, EMSY, EPCAM, EPHA1, ERBB2, ERBB3,
ESR1, ESR2, EZH2, FANCM, FGFR2, FOLR1, FOXA1, FOXA2, FOXL2, FOXM1, FOXO3, GALNT6, GPR68, GSK3B, H19, HBEGF, HDAC1, HDAC6, HIF1A, HMGA2, HNF1B, HSF1, HSPA5, IGFBP3, IL6,
INSR, JAK2, KLK10, KRAS, KRT5, LAMTOR5, LEP, LGALS1, LGALS3, LGALS7, MALAT1, MAPK1, MAPK14, MCL1, MCM2, MDM2, MET, MIR134, MIR141, MIR143, MIR21, MIR214, MIR30C1, MIR630, MIR940,
MKI67, MLLT11, MMP2, MMP3, MMP9, MSLN, MTDH, MTOR, MTUS1, MUC16, MYC, NEAT1, NECTIN4, NES, NFE2L2, NFKB1, NKX2-1, NOS2, NOTCH1, NOTCH3, NRAS, OTUB1, PALB2, PARP1, PAX8,
PDCD1, PIK3CA, PKM, PLAC1, POU5F1, PTEN, PTGS2, PTK2, RAC1, RAD51, RAD51C, RAD51D, RASSF1, RBM3, RELA, RHOA, RHOC, RIPK1, ROCK1, ROR2, RUNX1, SLC2A1, SMARCA2, SMARCA4, SNAI2,
SP1, SPHK1, SPRY4-IT1, SQSTM1, SRC, STAT3, STUB1, TERT, TET1, TGFB1, TIMP2, TNF, TP53, TRAP1, TUG1, TWIST1, UBR5, VDR, VEGFA, VEGFC, VIM, WFDC2, XIST, YAP1, YWHAZ,
ZEB1

Gene set: Ovarian cancer
